# response to epinephrine

Organism: Homo sapiens
Source: Harmonizome dataset GO Biological Process Annotations 2015
Set type: biological process

Any process that results in a change in state or activity of a cell or an organism (in terms of movement, secretion, enzyme production, gene expression, etc.) as a result of an epinephrine stimulus. Epinephrine is a catecholamine that has the formula C9H13NO3; it is secreted by the adrenal medulla to act as a hormone, and released by certain neurons to act as a neurotransmitter active in the central nervous system. (Gene Ontology, GO_0071871)

Genes (13):
PRKACA, ADIPOQ, KCNQ1, RNLS, ATP2B4, PDE4B, PDE4D, SLC9A1, SIRT2, STAR, PPARGC1A, RYR2, SNCA

Link: http://amigo.geneontology.org/amigo/term/GO:0071871
